Organism: Mus musculus
Source: MSigDB 2026.2.Mm, GO biological process

Members (29):
Aadat, Abat, Aldh18a1, Aldh1a1, Aldh5a1, Asl, Bloc1s6, Dglucy, Folh1, Fpgs, Gad1, Gad2, Gclc, Gclm, Ggt1, Gls, Glud1, Glul, Got1, Got2, Nags, Nr1h4, Oat, Pycr1, Pycr2,
Pycr3, Rimkla, Rimklb, Tat

Gene list: GOBP_GLUTAMATE_METABOLIC_PROCESS
glutamate metabolic process
Exact source: GO:0006536
